# PMC8438179-DataSheet2.xlsx-Camp Up NeuroCoV Vs IIH TcMeta-Unnamed 1

Organism: Homo sapiens
Source: Enrichr library Rummagene signatures
Set type: gene sets mined from supplementary tables of open-access papers
Resource: https://rummagene.com/

Labelled up (11):
CD300A CD74 DUSP1 GADD45A GADD45B GTF2B H1-2 ISG15 SCAND1 SEPHS2 TPP1

Study: PMC8438179
